Organism: Drosophila melanogaster
Source: FlyEnrichr library GO Biological Process GeneRIF
Set type: genes linked to the term through PubMed papers that mention both

Genes (10):
- strat (stratum)
- nmo (nemo)
- ari-1 (ariadne 1)
- nanos (nanos)
- N (Notch)
- park (parkin)
- pk (prickle)
- Rab8 (Rab8)
- yki (yorkie)
- spdo (sanpodo)

Gene set: cellular protein localization (GO:0034613)
